Drug targets in DrugBank (Homo sapiens), target genes, then the drug

ITGB3, ITGAV, THRB, THRA: Levothyroxine
ITGB3, ITGA2B: Tirofiban
ITGB4, ITGA4, ITGB7: R1295
ITGB7: Etrolizumab
ITPKA, CYTH2, RDX, ITPR1, ITPR2, SPTBN1, ITPR3, EPN1, PLCD1: 1D-myo-inositol 1,4,5-trisphosphate
IVD: Coenzyme A persulfide
JAK1: Filgotinib
JAK1: Ivarmacitinib
JAK1: Upadacitinib
JAK2: 4-(3-amino-1H-indazol-5-yl)-N-tert-butylbenzenesulfonamide
JAK2: 4-[(2-{4-[(CYCLOPROPYLCARBAMOYL)AMINO]-1H-PYRAZOL-3-YL}-1H-BENZIMIDAZOL-6-YL)METHYL]MORPHOLIN-4-IUM
JAK2: 5-phenyl-1H-indazol-3-amine
JAK2: AC-430
JAK2: AZD-1480
JAK2: BMS-911543
JAK2, JAK3, JAK1, SYK: Cerdulatinib
JAK2: Gandotinib
JAK2, HDAC1: Givinostat
JAK2: Ilginatinib
JAK2, JAK1: Itacitinib
JAK2: SB-1578
JAK2: Thiram
JAK2: XL019
JAK3: Decernotinib
JAK3, JAK1: Ifidancitinib
JAK3, JAK1: Peficitinib
JAK3: R-348
JAK3, JAK1: ZM-39923
JUN: T-5224
KANSL3, SHBG, CYP19A1, AKR1C1, CYP1B1, ESR1, ESR2: Naringenin
KAT2A, KAT5, CRAT, DBI, ACAT2, HMGCR, KAT2B, CS: Coenzyme A
KAT2B: (3E)-4-(1-METHYL-1H-INDOL-3-YL)BUT-3-EN-2-ONE
KAT2B: N-(3-AMINOPROPYL)-2-NITROBENZENAMINE
KAT5: S-Acetyl-Cysteine
KCNA1: Amifampridine
KCNA1, MT-ND1, GRIA1, ATP2C1, GLRA1, ATP5F1D, GABRA1: Desflurane
KCNA1, GRIA1, CALM1, ATP2C1, GLRA1, ATP5F1D, CHRNB2, GABRA1, CHRNA4: Isoflurane
KCNA1, MT-ND1, GRIA1, ATP2C1, GLRA1, GABRA1: Methoxyflurane
KCNA3, PPARG: Clofazimine
KCNA4: Arginineamide
